GO term: natural killer cell mediated cytotoxicity
Species: Rattus norvegicus
Database: Gene Ontology annotations
Description: The directed killing of a target cell by a natural killer cell through the release of granules containing cytotoxic mediators or through the engagement of death receptors.
Identifier: GO:0042267
Synonyms: natural killer cell mediated cell death; natural killer cell mediated cell killing; NK cell mediated cell death; NK cell mediated cell killing; NK cell mediated cytotoxicity
Parent terms: is a leukocyte mediated cytotoxicity; is a natural killer cell mediated immunity
Child terms with annotated genes: natural killer cell mediated cytotoxicity directed against tumor cell target (1); natural killer cell degranulation (8)
Aspect: biological process
Evidence codes: IBA biological aspect of ancestor; IEA electronic annotation; ISO sequence orthology; ISS sequence or structural similarity

Genes annotated directly (9):
- Cebpg (CCAAT/enhancer binding protein gamma): involved in, ISS; ISO
- H60al (histocompatibility 60a like): involved in, IBA; IEA
- Raet1l (retinoic acid early transcript 1L): involved in, IBA
- ENSRNOG00000066949: involved in, IEA
- Arl8b (ARF like GTPase 8B): involved in, ISS; IEA; ISO
- Gzmb (granzyme B): involved in, ISS; ISO
- Raet1ll1 (retinoic acid early transcript 1L like 1): involved in, IBA
- Kif5b (kinesin family member 5B): involved in, ISS; ISO
- LOC120093164 (retinoic acid early-inducible protein 1-gamma-like): involved in, IBA

Genes annotated directly: involved in, ISO (14):
- Cd226 (CD226 molecule)
- Fcgr3a (Fc gamma receptor 3A)
- Grb2 (growth factor receptor bound protein 2)
- Kir3dl1 (killer cell immunoglobulin like receptor, three Ig domains and long cytoplasmic tail 1)
- Klre1 (killer cell lectin like receptor E1)
- Klrk1 (killer cell lectin like receptor K1)
- LOC102553861 (granzyme-like protein 1-like)
- Mill1 (MHC I like leukocyte 1)
- Nectin2 (nectin cell adhesion molecule 2)
- Nkg7 (natural killer cell granule protein 7)
- Pik3cb (phosphatidylinositol-4,5-bisphosphate 3-kinase, catalytic subunit beta)
- Pik3r1 (phosphoinositide-3-kinase regulatory subunit 1)
- Pvr (PVR cell adhesion molecule)
- Vav1 (vav guanine nucleotide exchange factor 1)

Genes annotated directly: acts upstream of or within, ISO (5):
- Rnf19b (ring finger protein 19B)
- Ptpn6 (protein tyrosine phosphatase, non-receptor type 6)
- Prdx1 (peroxiredoxin 1)
- Il18 (interleukin 18)
- Stx11 (syntaxin 11)

Genes annotated directly: involved in, IEA; ISO (6):
AABR07028902.1, Cd2, Hcst, Lyst, Nfkbiz, Plekhm2

Further genes annotated to more specific terms (5):
Kctd9, Unc13d, Vamp7, Rab27a, Coro1a
